Set: G69834CE
Species: Homo sapiens
Database: Harmonizome dataset GlyGen Glycosylated Proteins
Link: https://glygen.org/glycan/G69834CE
Set type: glycan
Association: protein-ligand (chemical) associations curated from protein association studies
Measurement: association by literature curation

Genes (43):
APOB, APOD, ARHGAP28, BTD, BTN1A1, C3, CDH5, CGA, CLU, CP, EGFR, EPHB3, EPO, F8, F9, FER1L6, FSHB, GP1BA, HP, ITGA5, ITGB1, ITIH4, KNG1, LAMP1, LAMP2,
LGALS3BP, LUM, MMRN2, ORM1, ORM2, PLAT, PROC, PSAP, PTGDS, PTPRJ, SCGB2A2, SERPINA1, SERPINA10, SERPINA3, SLC3A2, THPO, UMOD, YIPF3
